# retinoid metabolic process (GO:0001523)

Organism: Danio rerio
Source: FishEnrichr library GO Biological Process 2018
Set type: genes annotated to a Gene Ontology biological process

Genes (18):
- aldh1a2 (aldehyde dehydrogenase 1 family, member A2)
- bco1 (beta-carotene oxygenase 1)
- bco1l (beta-carotene oxygenase 1, like)
- bco2a (beta-carotene oxygenase 2a)
- bco2b (beta-carotene oxygenase 2b)
- bco2l (beta-carotene 15, 15-dioxygenase 2, like)
- cyp26a1 (cytochrome P450 family 26 subfamily A member 1)
- cyp26c1 (cytochrome P450 family 26 subfamily C member 1)
- dhrs3a (dehydrogenase/reductase 3a)
- dhrs3b (dehydrogenase/reductase 3b)
- dhrs9 (dehydrogenase/reductase 9)
- lratb.1 (lecithin retinol acyltransferase b, tandem duplicate 1)
- rdh1 (retinol dehydrogenase 1)
- retsat.1 (retinol saturase, tandem duplicate 1)
- retsat.2 (retinol saturase, tandem duplicate 2)
- rpe65a (retinoid isomerohydrolase RPE65 a)
- rpe65b (retinoid isomerohydrolase RPE65 b)
- rpe65c (retinoid isomerohydrolase RPE65 c)
